Organism: Drosophila melanogaster
Source: Gene Ontology annotations
Aspect: biological process
Evidence codes: IBA biological aspect of ancestor; IEA electronic annotation; IMP mutant phenotype; ISS sequence or structural similarity; TAS traceable author statement

Genes annotated directly (8):
- Sac1 (Sac1 phosphatase): involved in, IMP PMID:20643350; IBA
- FIG4 (FIG4 phosphoinositide 5-phosphatase): involved in, IEA; IBA
- INPP5E (Inositol polyphosphate 5-phosphatase E): involved in, IEA; ISS
- CG14411 (uncharacterized protein): involved in, ISS
- Pten (Phosphatase and tensin homolog): involved in, TAS; IEA
- CG6707 (uncharacterized protein): involved in, IEA; ISS; IBA
- CG3632 (uncharacterized protein): involved in, IBA; IEA
- Ocrl (Oculocerebrorenal syndrome of Lowe): involved in, IMP PMID:21658948; IEA

Genes annotated directly: involved in, IEA (14):
- 5PtaseI (Inositol polyphosphate-5-phosphatase type I)
- CG15743 (uncharacterized protein)
- CG17026 (uncharacterized protein)
- CG17027 (uncharacterized protein)
- CG17028 (uncharacterized protein)
- CG17029 (uncharacterized protein)
- CG6051 (uncharacterized protein)
- CG6805 (uncharacterized protein)
- CG7789 (uncharacterized protein)
- CG9389 (uncharacterized protein)
- CG9391 (uncharacterized protein)
- CG9784 (uncharacterized protein)
- Ipp (Inositol polyphosphate 1-phosphatase)
- Synj (Synaptojanin)

Genes annotated directly: involved in, IBA (4):
- CG5026 (uncharacterized protein)
- mtm (myotubularin)
- Mtmr6 (Myotubularin related protein 6)
- sp3 (spermathreecae)

GO term: phosphatidylinositol dephosphorylation
The process of removing one or more phosphate groups from a phosphatidylinositol.
Identifier: GO:0046856
Synonyms: phosphoinositide dephosphorylation
Parent terms: is a phosphatidylinositol metabolic process; is a phospholipid dephosphorylation
